# Kupffer cell - Liver

Organism: Homo sapiens
Source: Enrichr library HuBMAP ASCTplusB augmented 2022
Set type: marker genes of a cell type
Resource: https://hubmapconsortium.github.io/ccf-asct-reporter/

Genes (101):
- AIG1 (androgen induced 1)
- ANO6 (anoctamin 6)
- APOL2 (apolipoprotein L2)
- ARLN (allregulin)
- BET1L (Bet1 golgi vesicular membrane trafficking protein like)
- C5orf15 (chromosome 5 open reading frame 15)
- CALCOCO2 (calcium binding and coiled-coil domain 2)
- CCNDBP1 (cyclin D1 binding protein 1)
- CD46 (CD46 molecule)
- CD63 (CD63 molecule)
- CD68 (CD68 molecule)
- CD99L2 (CD99 molecule like 2)
- CNDP2 (carnosine dipeptidase 2)
- CPPED1 (calcineurin like phosphoesterase domain containing 1)
- CRAT (carnitine O-acetyltransferase)
- CST3 (cystatin C)
- CTSB (cathepsin B)
- CXCL16 (C-X-C motif chemokine ligand 16)
- CYB5R1 (cytochrome b5 reductase 1)
- DAP (death associated protein)
- DHRS7B (dehydrogenase/reductase 7B)
- DNASE2 (deoxyribonuclease 2, lysosomal)
- F11R (F11 receptor)
- FAM32A (family with sequence similarity 32 member A)
- GFOD2 (Gfo/Idh/MocA-like oxidoreductase domain containing 2)
- GM2A (ganglioside GM2 activator)
- GNPTG (N-acetylglucosamine-1-phosphate transferase subunit gamma)
- GSDMD (gasdermin D)
- GSTK1 (glutathione S-transferase kappa 1)
- GSTO1 (glutathione S-transferase omega 1)
- GUK1 (guanylate kinase 1)
- HFE (homeostatic iron regulator)
- HS1BP3 (HCLS1 binding protein 3)
- HSD3B7 (hydroxy-delta-5-steroid dehydrogenase, 3 beta- and steroid delta-isomerase 7)
- IFNAR2 (interferon alpha and beta receptor subunit 2)
- IFNGR2 (interferon gamma receptor 2)
- IL10RB (interleukin 10 receptor subunit beta)
- INPP5K (inositol polyphosphate-5-phosphatase K)
- LAMTOR2 (late endosomal/lysosomal adaptor, MAPK and MTOR activator 2)
- LEPROT (leptin receptor overlapping transcript)
- LTBR (lymphotoxin beta receptor)
- MARCHF2 (membrane associated ring-CH-type finger 2)
- MED29 (mediator complex subunit 29)
- MGAT1 (alpha-1,3-mannosyl-glycoprotein 2-beta-N-acetylglucosaminyltransferase)
- MGST3 (microsomal glutathione S-transferase 3)
- MRPS22 (mitochondrial ribosomal protein S22)
- MYD88 (MYD88 innate immune signal transduction adaptor)
- NAGA (alpha-N-acetylgalactosaminidase)
- NAPA (NSF attachment protein alpha)
- NCOA4 (nuclear receptor coactivator 4)
- NDUFA10 (NADH:ubiquinone oxidoreductase subunit A10)
- NDUFB10 (NADH:ubiquinone oxidoreductase subunit B10)
- NPC2 (NPC intracellular cholesterol transporter 2)
- NQO2 (N-ribosyldihydronicotinamide:quinone dehydrogenase 2)
- NUCB1 (nucleobindin 1)
- NUDT16 (nudix hydrolase 16)
- OS9 (OS9 endoplasmic reticulum lectin)
- PAFAH2 (platelet activating factor acetylhydrolase 2)
- PDXDC1 (pyridoxal dependent decarboxylase domain containing 1)
- PGPEP1 (pyroglutamyl-peptidase I)
- PRKCSH (PRKCSH beta subunit of glucosidase II)
- PRR13 (proline rich 13)
- PTPN18 (protein tyrosine phosphatase non-receptor type 18)
- PTTG1IP (PTTG1 interacting protein)
- RHBDD2 (rhomboid domain containing 2)
- SARAF (store-operated calcium entry associated regulatory factor)
- SCARB2 (scavenger receptor class B member 2)
- SDHC (succinate dehydrogenase complex subunit C)
- SERINC3 (serine incorporator 3)
- SH2B3 (SH2B adaptor protein 3)
- SHISA5 (shisa family member 5)
- SIRT2 (sirtuin 2)
- SLC8B1 (solute carrier family 8 member B1)
- SNAP29 (synaptosome associated protein 29)
- SSR4 (signal sequence receptor subunit 4)
- STIM1 (stromal interaction molecule 1)
- SUMF2 (sulfatase modifying factor 2)
- TAPBP (TAP binding protein)
- TEX264 (testis expressed 264, ER-phagy receptor)
- TGOLN2 (trans-golgi network protein 2)
- TK2 (thymidine kinase 2)
- TLE5 (TLE family member 5, transcriptional modulator)
- TMBIM1 (transmembrane BAX inhibitor motif containing 1)
- TMEM123 (transmembrane protein 123)
- TMEM127 (transmembrane protein 127)
- TMEM140 (transmembrane protein 140)
- TNFRSF1A (TNF receptor superfamily member 1A)
- TOLLIP (toll interacting protein)
- TPP1 (tripeptidyl peptidase 1)
- TPRG1L (tumor protein p63 regulated 1 like)
- TPST2 (tyrosylprotein sulfotransferase 2)
- TRIM14 (tripartite motif containing 14)
- TRIM21 (tripartite motif containing 21)
- TRIM25 (tripartite motif containing 25)
- UBAC2 (UBA domain containing 2)
- UQCR11 (ubiquinol-cytochrome c reductase, complex III subunit XI)
- VAMP3 (vesicle associated membrane protein 3)
- VKORC1 (vitamin K epoxide reductase complex subunit 1)
- VPS26C (VPS26 endosomal protein sorting factor C)
- WSB2 (WD repeat and SOCS box containing 2)
- ZNF672 (zinc finger protein 672)
